increased myeloid dendritic cell number
Mus musculus, Mouse Genome Informatics, Mammalian Phenotype annotations of single-gene genotypes

greater number of phagocytic cells of the myeloid lineage that capture antigens in the periphery and then migrate to the lymphoid organs and secrete cytokines to initiate immune responses

Identifier: MP:0008121
Parent terms: is a abnormal myeloid dendritic cell number; is a increased dendritic cell number

Genes whose perturbation gives this phenotype (3):
- Il10 (interleukin 10): Il10<tm1.1Roer>/Il10<tm1.1Roer> PMID:19620304
- Jak3 (Janus kinase 3): Jak3<m3Btlr>/Jak3<m3Btlr>
- Mfap2 (microfibrillar-associated protein 2): Mfap2<tm1a(KOMP)Wtsi>/Mfap2<tm1a(KOMP)Wtsi> PMID:27445989
